# ZNF524 (zinc finger protein 524)

Organism: Homo sapiens
Source: ChEA3 tissue library, liver
Content: genes co-expressed with the factor in samples of this tissue

Co-expressed genes (300):
TECR, UQCRFS1P1, TMEM147, RASSF7, UQCRFS1, LGALS4, CTB-102L5.4, NOSIP, MLST8, GPX2, ZDHHC12, SLC25A5P1, PHPT1, COX5A, SLC25A1, APRT, CIB1, REEP4, CYP2S1, GMDS, NUDT16L1, ATP5MC3, AGR3, MCAT, ERN2,
DEGS2, TSPO, HIGD2A, EIF3K, METTL26, SARS2, CALML4, RP11-234B24.6, TECRP1, COX6B1, AGR2, PTGES2, TMEM160, ACTBP9, PSENEN, CYC1, AKR7A2, SELENOW, NME3, RP1-232L24.4, GPI, UQCC3, POLR2H, CBLC, TSLIG3C,
HSPBP1, TSEN34, TFF1, LSM4, POLR3K, MRPL43, ETHE1, SCO2, OXLD1, LA16C-3G11.7, RUVBL2, SYNGR2, TRMT112, TIMM13, UBE2SP2, ATP5MJ, TSPAN8, MIEN1, UNC93B1, C14orf39, PRELID1P1, SLC61A1, IDH3B, TNFRSF11A, MALL,
RPS6P25, S100A6, BANF1P3, ANTKMT, RPL18, RP11-681N23.1, UBA52P6, AOC1, PDCD2L, MRPS34, AC018738.2, PRXL2B, AL353898.1, RNPEP, CKMT1B, LGALS3BP, GALE, RP11-692N5.2, BIK, ACTBP11, GUK1, MRPL16, UQCRHL, ACTG1P19, EIF4A1P4,
ELOF1, AP2S1, SLC17A7, CKMT1A, TMEM54, NICOL1, SULT2B1, GAPDHP65, RPUSD1, ELOVL1, PYCARD, HSPD1P6, CIMIP2A, CHCHD2, CIAO2B, MGST3, COXFA4L2, SERPINB5, JPT1, AC011933.2, CHMP4C, MGC2752, DHPS, POP7, ACTBP2,
TXNDC17, GAPDHP38, AL928654.7, FXYD3, KRT8P20, CTC-512J14.7, KRT8P45, MRPS18A, MISP, IDH3G, ZDHHC24, MMP28, TFF3, GAPDHP72, GAPDHP1, UBBP4, PSMG3, EIF4A1P10, PHLDA2, CYSTM1, AC073264.10, PDCD5, RP11-420H19.3, ACTG1P1, FUT2,
NDUFS8, USP21, C19orf25, CHMP2A, SDHAF1, ATP5F1EP2, ATP5F1D, MED18, RP11-566K19.12, MTFMT, ALDOAP2, KRT8P5, MVB12A, APOO, MSL3B, NACA4P, PGLS, RP11-364L4.1, NPM1P6, TMEM134, PDCD6, ABITRAM, PPP1R14D, TMEM179B, CCDC74BP1,
RP11-447H19.1, EEF1B2P4, ZNF706, BCL2L15, NUDT14, SLC75A1, YDJC, AC069542.1, NDUFS3, GDPD3, KRT8P9, KRT8P12, NDUFA3, SMPD2, MRPS12, LIN7B, GAPDHP63, GDF9, KRT8P7, TXN2, EPS8L3, CLPP, CLTB, NT5C, CINP,
RP11-408P14.1, PPA2, SUPT4H1, EXOSC3P1, MANSC1, NUDT19, RPL24P2, PLPP2, TESC, KRT8P14, ABHD11, ABHD12, RP11-288E14.2, ALDOAP1, C19orf33, UNC93B2, MDH2, GAPDHP61, SLC25A5, RP11-435I10.4, SHC1P2, KRT8P31, ATP5F1B, CTC-260F20.3, SPR,
MLX, NUBP2, KRT8P43, GAPDHP21, PSMD8, HDDC3, EEF1GP1, KRT8P37, NAXE, PTK6, EIF5AL1, GAPDHP68, HPCA, SENP3-EIF4A1, RP11-372E1.1, NAA10, PRELID1, RP11-665C16.9, KRT18P17, AL354828.2, ANAPC11, AC110926.4, KRT8P3, SAC3D1, THEM6,
SLC25A4, GRWD1, LDHAP4, ARPIN-AP3S2, BAD, ANKRD22, RP4-595K12.1, MRPL48, NAA80, GAPDHP2, GAPDHP60, ELOB, PSMC4, RP11-6K23.1, RPS2P46, KRT8P49, BAIAP2L2, EFNA4, RP11-415K20.1, MARCKSL1, LDHAP7, POP4, PAFAH1B3, DMAC2, CACYBPP2,
AP1S3, ALKBH4, YIF1A, RP11-57C13.5, GAPDHP64, KRT8P17, RP11-169K16.8, PGAP2, SLC6A14, PRR15L, C3orf49, ARHGEF39, CCDC107, TRIM7, ARPC1A, FDFT1, ATP6V0B, PIH1D1, FAM174C, ARF5, GFUS, TOR2A, KRT8P18, OTUB1, NACA3P
